# Plvap ecs, Lung

Organism: Mus musculus
Source: singleCellBase
Tissue: Lung

Markers, PMID 32059772 (1):
- Esm1 (endothelial cell-specific molecule 1)

Papers: Epithelial Vegfa Specifies a Distinct Endothelial Population in the Mouse Lung
